# MAP kinase activity

Organism: Xenopus laevis
Source: Gene Ontology annotations
Aspect: molecular function
Evidence codes: IEA electronic annotation; ISS sequence or structural similarity

Catalysis of the reaction: protein + ATP = protein phosphate + ADP. This reaction is the phosphorylation of proteins. Mitogen-activated protein kinase; a family of protein kinases that perform a crucial step in relaying signals from the plasma membrane to the nucleus. They are activated by a wide range of proliferation- or differentiation-inducing signals; activation is strong with agonists such as polypeptide growth factors and tumor-promoting phorbol esters, but weak (in most cell backgrounds) by stress stimuli.

Genes annotated directly (2):
- mapk11.S (mitogen-activated protein kinase 11 S homeolog): enables, IEA; ISS
- mapk14.S (mitogen-activated protein kinase 14 S homeolog): enables, IEA; ISS

Genes annotated directly: enables, IEA (16):
mapk1.L, mapk1.S, mapk10.L, mapk11.L, mapk12.L, mapk12.L (provisional), mapk12.S, mapk15.L, mapk4.L, mapk4.S, mapk6.S, mapk7.L, mapk8.L, nlk.2.S, nlk.L, nlk.S

Identifier: GO:0004707
Synonyms: ERK1; mitogen activated kinase activity
Parent terms: is a protein serine/threonine kinase activity
